Organism: Saccharomyces cerevisiae S288C
Source: Gene Ontology annotations
Aspect: molecular function
Evidence codes: IEA electronic annotation

Genes annotated directly (2):
- URA7 (CTP synthase URA7): enables, IEA
- URA8 (CTP synthase URA8): enables, IEA

Further genes annotated to more specific terms (41):
ACC1, ACS1, ACS2, ADE1, ADE12, ADE3, ADE57, ADE6, AIM22, AIM41, ARG1, ASN1, ASN2, BIO3, BIO4, BPL1, CAB2, CPA1, CPA2, DPH6, DUR12, FAU1, FOL3, GLN1, GSH1,
GSH2, GTF1, GUA1, HER2, HFA1, MET7, MIS1, NPT1, PAN6, PBY1, PET112, QNS1, RMA1, RRT2, SNZ2, URA2

GO term: ligase activity, forming carbon-nitrogen bonds
Catalysis of the joining of two molecules, or two groups within a single molecule, via a carbon-nitrogen bond, with the concomitant hydrolysis of the diphosphate bond in ATP or a similar triphosphate.
Identifier: GO:0016879
Parent terms: is a ligase activity
Child terms with annotated genes: CTP synthase activity (2); GMP synthase activity (1); adenylosuccinate synthase activity (1); argininosuccinate synthase activity (1); biotin carboxylase activity (2); biotin--[biotin carboxyl-carrier protein] ligase activity (1); carbamoyl-phosphate synthase (ammonia) activity (2); formate-tetrahydrofolate ligase activity (2); nicotinate phosphoribosyltransferase activity (1); phosphoribosylamine-glycine ligase activity (1); urea carboxylase activity (1); acid-ammonia (or amide) ligase activity (6); acid-amino acid ligase activity (9); cyclo-ligase activity (4); carbon-nitrogen ligase activity, with glutamine as amido-N-donor (13)
